Disease: AGAT deficiency
Species: Danio rerio
Database: Alliance of Genome Resources disease annotations
Description: An amino acid metabolic disorder that has material basis in a mutation in the GATM gene resulting in deficiency of arginine:glycine amidinotransferase which then limits creatine synthesis.
Identifier: DOID:0050712
Synonyms: arginine:glycine amidinotransferase deficiency; CCDS3; cerebral creatine deficiency syndrome 3; creatine deficiency syndrome due to AGAT deficiency; GATM deficiency; L-Arginine:Glycine Aminidotransferase Deficiency
Parent terms: is a autosomal recessive disease; is a cerebral creatine deficiency syndrome; is a intellectual disability; is a Developmental Disabilities; is a speech disorder
Evidence codes: IEA electronic annotation

Associated genes (1):
- gatm (glycine amidinotransferase (L-arginine:glycine amidinotransferase)): implicated via orthology, IEA based on GATM (Hsa)
